interleukin-8-mediated signaling pathway (GO:0038112)
Mus musculus, miEAA, GO Annotations indirect mature

microRNAs (14):
- mmu-miR-3473d
- mmu-miR-129-2-3p
- mmu-miR-466g
- mmu-miR-1933-3p
- mmu-miR-673-5p
- mmu-miR-509-5p
- mmu-miR-3066-5p
- mmu-miR-129-1-3p
- mmu-miR-590-3p
- mmu-miR-434-3p
- mmu-miR-453
- mmu-miR-27b-3p
- mmu-miR-27a-3p
- mmu-miR-674-5p
